Organism: Rattus norvegicus
Source: Rat Genome Database disease ontology annotations
Evidence codes: ISO sequence orthology; ISS sequence or structural similarity

Genes annotated directly (2):
- Bche (butyrylcholinesterase): ISO from CTD PMID:16884476
- Foxe1 (forkhead box E1): ISO from OMIM; ISO from CTD PMID:16884476; ISO from ClinVar PMID:24219130; 1 more

Disease: Bamforth-Lazarus syndrome
A hypothyroidism that is characterized by thyroid dysgenesis, cleft palate, spiky hair and bifid epiglottis, has material basis in homozygous mutation in the FKHL15 gene on chromosome 9q22.
Identifier: DOID:0050655
Synonyms: athyroidal hypothyroidism with spiky hair and cleft palate; Bamforth syndrome; BAMLAZ; Hypothyroidism cleft palate; hypothyroidism, thyroidal or athyroidal, with spiky hair and cleft palate; thyroidal hypothyroidism with spiky hair and cleft palate
Parent terms: is a hypothyroidism; is a hair disease; is a cleft palate; is a Multiple Abnormalities
